# muscular dystrophy-dystroglycanopathy type B5

Organism: Homo sapiens
Source: GenCC gene-disease validity submissions

Genes (1):
- FKRP (fukutin related protein): strong (autosomal recessive, Labcorp Genetics (formerly Invitae)) PMID:11592034 PMID:12707425; definitive (autosomal recessive, Myriad Women's Health)

Identifier: MONDO:0011688
